# oxidoreductase activity, acting on the CH-NH group of donors, oxygen as acceptor

Organism: Danio rerio
Source: Gene Ontology annotations
Aspect: molecular function
Evidence codes: IEA electronic annotation

Catalysis of an oxidation-reduction (redox) reaction in which a CH-NH group acts as a hydrogen or electron donor and reduces oxygen.

Genes annotated directly (1):
- pipox (pipecolic acid oxidase): enables, IEA

Further genes annotated to more specific terms (4):
paox zgc:66484 paox1 smox

Identifier: GO:0016647
Parent terms: is a oxidoreductase activity, acting on the CH-NH group of donors
Child terms with annotated genes: sarcosine oxidase activity (1); polyamine oxidase activity (4); L-pipecolate oxidase activity (1)
